# manganese ion binding

Organism: Aspergillus nidulans FGSC A4
Source: Gene Ontology annotations
Aspect: molecular function
Evidence codes: IBA biological aspect of ancestor; IEA electronic annotation

Binding to a manganese ion (Mn).

Genes annotated directly (4):
- agaA: enables, IBA; IEA
- ANIA_00785 (superoxide dismutase sodM): enables, IBA
- ANIA_03059 (protein pgmA): enables, IBA; IEA
- sod2 (superoxide dismutase sodB): enables, IBA; IEA

Genes annotated directly: enables, IEA (7):
AN0832, ANIA_00556, ANIA_01153, ANIA_01780, ANIA_05937, ANIA_10010, pepP

Identifier: GO:0030145
Synonyms: manganese binding; Mn binding
Parent terms: is a transition metal ion binding
